Gene list: DMS 53
Species: Homo sapiens
Database: Enrichr library DepMap CRISPR GeneDependency CellLines 2023
Set type: genes whose CRISPR knockout reduces the fitness of a cancer cell line
Resource: https://depmap.org/

Genes (377):
PSME1 PRDM15 PSMF1 NACA2 SSBP3 SLC39A10 SMAD7 LCMT1 HNRNPA1L2 FGFRL1 PTP4A1 MED23 CWC25 MRPS18C UXS1 KLF17 SURF4 KCNA5 GLUL CTDSPL2 ATXN10 AHCYL1 MTHFD1 EARS2 MESD
SEPTIN14 AVPR1A PPP2R2A UMPS MRPL28 DDI2 LRRC37A2 RIF1 COXFA4 USP18 SMARCA4 MTMR4 CDK13 CNOT2 PAX9 TCF12 CDIN1 WLS ZFAND5 KDM8 GOLGA6D CSDE1 NIPBL LCN10 DRAP1
CDC42SE1 RNF168 GFM2 RANBP3 GZMH POLR1G COG4 UFC1 SETD2 OOEP MED25 PHF8 TPRKB MRPS18B BRD9 MRPL14 KAT7 MRPL50 SRRD API5 TNNT2 MRPS28 CRTC2 BRD2 TADA2B
KRAS RPL41 DDA1 COASY TRMT10C GUCA2A MRPS2 RMI2 SUPT20H EXT1 TOX4 SLC33A1 RPRD1B TSEN34 FOXA2 TUBD1 DCTN1 PGM3 SLC4A7 MRPS27 TMX2 TDG MANF CCDC51 SULT1A1
OLFML3 SYNCRIP SUZ12 ATP5MGL MT1G EHMT2 ASCC3 MRPL3 SEC62 TNPO1 PALB2 MTIF3 CHTF8 DNAI7 MRPL16 GP9 FCHO2 NUP58 TPM3 MRPS17 SDHA OTUD5 MKRN1 HNRNPA1 TADA1
HEMK2 NSRP1 NDUFS1 PRORP ADSS2 INTS14 DPY30 MRPS6 MED19 NDUFA10 HOXD12 MED15 MRPL12 REV3L BMF PYM1 KEAP1 IFITM2 NRBF2 STAMBP SLC2A1 COA5 ISCA1 MEAF6 BCS1L
ATP2B1 OST4 HAPLN2 UGP2 RGPD4 ARF6 NDUFA6 PRPF39 KRTAP17-1 KMT2B AKR1B15 MRPS25 GLRX5 ALG10B THRAP3 PARS2 SEPHS2 IPPK CSNK2A1 CIRSR LYRM9 RFFL MCMBP SOX2 ZBTB7B
HSPA14 DSTN S100A11 ATIC LRRC37A3 BRD1 TUFM TMEM41B PPCS TMSB10 ZFC3H1 CAD NDUFA8 MED13L STAG1 PFAS SLC25A28 QRSL1 TRIM33 LARS2 NKX2-1 BRI3 TRIM43 ZNF622 MRPS31
ADH5 GGTLC1 LGALS9 SHLD1 MRPL24 CLCC1 MRPL23 UFL1 IBA57 CCND2 SEC23B MED7 GJA3 MRPS15 CHKA COA7 CASC3 WIZ MRPL46 MED10 PSMG1 CHD8 HUS1 NDUFS7 BRPF1
OR10A4 FAAP24 NGLY1 TWNK BTAF1 NSFL1C NOS1AP PC PMVK ARID3B XRCC2 PPY MTA2 MRPS26 SFTA2 INAFM1 SLC35G3 AURKAIP1 SPMAP1 MED16 ODR4 HEXIM1 MRPL47 KRTAP5-3 TIMM8A
KIF14 SINHCAF CEP131 OR8A1 UFM1 GFM1 SLC25A5 AARS2 ZNF644 MED24 RABL2A PNISR WARS2 ATP5MC2 CCDC12 MRPS33 PHC1 NDUFS2 BRMS1 RPIA MAPK1IP1L RAD51B UBQLN1 NDUFB4 AIFM1
TOR2A STARD7 ECRG4 UBA5 FBXO11 MRPL54 ZNHIT1 NUTM2A DLST AGBL4 SMARCD1 ATXN7L3 CEP43 RASA4 NASP USF2 OR10C1 CNN2 MXRA7 TEFM C1QBP ORC3 UBAP2L TAF1D MRPL15
CAB39 GMNN C18ORF21 TRNAU1AP PRCC METTL17 VTI1B TAF13 MRPL22 ARHGAP27 CIT ZFX SDHB CHTOP SAMD4A AQP7 LGALS9B BARD1 DROSHA YEATS2 SLC25A26 UCHL5 TAF6L CTDNEP1 INTS15
PDE12 ASCL1 ABHD17A SNRNP48 ERAL1 NAMPT PRB2 ASH2L GOLGA6L6 SLX9 GADD45GIP1 CARM1 PCNP XPR1 FPGS ZNF468 RAB35 GART LCE1B CTAGE9 TSC22D2 MRPS7 HCN2 BRCA1 DDX28
TADA3 HNF1A UQCR10 WDR73 IST1 TRIP6 KAT6A CAND1 MTRF1L TMEM242 CBFA2T2 NTF3 TFPT H1-7 LENG8 PI4KB IGF2BP2 VMA21 EP300 TAF5L RND1 DHX30 ANKRD49 DNLZ KAT2A
NPEPPS GALP
